GO term: positive regulation of gastro-intestinal system smooth muscle contraction
Species: Mus musculus
Database: Gene Ontology annotations
Description: Any process that activates or increases the frequency, rate or extent of gastro-intestinal system smooth muscle contraction.
Identifier: GO:1904306
Synonyms: up regulation of gastro-intestinal system smooth muscle contraction; up-regulation of gastro-intestinal system smooth muscle contraction; upregulation of gastro-intestinal system smooth muscle contraction
Parent terms: is a positive regulation of smooth muscle contraction; is a regulation of gastro-intestinal system smooth muscle contraction
Regulates: positively regulates gastro-intestinal system smooth muscle contraction
Child terms with annotated genes: positive regulation of stomach fundus smooth muscle contraction (1); positive regulation of pyloric antrum smooth muscle contraction (1); positive regulation of colon smooth muscle contraction (2); positive regulation of small intestine smooth muscle contraction (3)
Aspect: biological process
Evidence codes: IBA biological aspect of ancestor; ISO sequence orthology; ISS sequence or structural similarity

Genes annotated directly (3):
- Ghrl (ghrelin): involved in, ISO
- Ptafr (platelet-activating factor receptor): involved in, ISO
- Spx (spexin hormone): involved in, IBA; ISO; ISS (occurs in stomach) PMID:17284679

Further genes annotated to more specific terms (4):
Ghsr, Kit, Nmu, Ptger3
